Organism: Homo sapiens
Source: ChEA3 tissue library, other lower GI
Content: genes co-expressed with the factor in samples of this tissue

Co-expressed genes (300):
TCF12, SPART, KATNAL1, WDR35, TRPC1, ATXN1, RNF150, BEND6, PRKD3, RBMS1, CAMSAP2, PKD2, SMARCA1, ZFP28, MICU3, PHTF1, FKTN, ZEB1, QKI, WDR41, MAP4K5, ZKSCAN8, ADAMTS12, GYPE, PCNX4,
PRKD1, DPY19L2P1, PYGO1, TMEM39A, LRCH2, NAALAD2, ZNF25, CDH12P2, GTF3C4, ACSS3, SEMA5A, CSRNP2, WDR75, ZNF354C, ZNF510, TWSG1, TSHZ3, KLHL9, SLC36A4, ABI2, MAP3K7, FAM120C, PRKAR1A, BIVM, ZSCAN26,
PCDHB12, POLR2M, SMAD5, MTCYBP14, PRTG, SS18, WWC2, ZNF621, PTGR3, GOPC, SPIN1, RSPRY1, TEAD1, ZNF84, NRP1, INPP5F, UST, AFF4, GNPDA2, CRYZP1, RUFY3, ZNF248, SLFN11, TMEM106B, TRMT5,
FRS2, MOXD1, DMTF1, PABIR1, DDR2, TAS2R14, EFCAB7, SMARCAD1, HECTD2, MINDY3, JADE3, AKAP11, ATP11C, NLGN1, WT1, WDR19, CLOCK, ZNF709, ZNF449, RCBTB2, ZFYVE9, SNTB2, NMD3, TNKS, TMED8,
PLPPR4, WDR47, ZFYVE16, EPM2AIP1, CLK4, RASA1, ZNF286A, MAK16, MIB1, TRIM23, OSBPL9, JAZF1, DCBLD2, FLRT2, SLC39A10, ZMYND11, TRIM33, GULP1, CHIC1, TIGD7, RIC8B, DHX36, NFAT5, WASF1, KANSL1L,
USP46, OXR1, TUBE1, KLHL7, POGLUT3, ZBTB1, ZFP1, ATF2, CACNA2D1, LONRF1, RC3H2, RNF146, ZNF37BP, ADAM17, DIMT1, PCDHB15, PPP2R5E, SPIN3, MAPK8, ZBTB33, QSER1, KLF12, MEX3B, WDR26, CCDC14,
FAM171B, ETAA1, SOCS5, CEP120, SLC39A6, OSBPL8, CDC27, CEP85L, NUDT13, MEX3C, BMI1, BPNT2, ST6GAL2, ZNF146, APLF, S1PR3, PCDHB14, ZC3HAV1L, TAF9B, GCFC2, FNTA, FHIP2A, MSANTD2, TIA1, NR1D2,
PTPDC1, TSEN15, PLEKHA8, ARHGAP21, CEP95, RCBTB1, ZBED8, RECQL, FAM13B, RFTN2, PPM1L, SEC61A2, ASB4, ATRX, CTTNBP2, APPBP2, RYK, IFT80, ATMIN, SF3B1, PTAR1, EPC2, SPIRE1, KIFBP, ADAM22,
OR11A1, BRAF, GPR180, RP11-192M23.1, XPO4, EDNRA, RNF38, DDX17, SLC7A6, HAUS6, LATS1, PDE6C, WDR48, TOP2B, RBPJ, NCOA3, ZNF300, TXNDC15, MANEA, SAXO6, GMPS, AL596220.1, CFAP97, ZNF41, MTX3,
RP11-29O13.1, CLIC4, PIGN, ZNF781, TNRC6A, MSL2, SOHLH2, FGF2, DTWD1, RUFY2, HP1BP3, MATR3, CUL4B, RP11-219A15.1, TBC1D4, SPATA31H1, ZNF624, CPSF6, UBXN2B, NFYA, ALKBH8, SLF2, TASOR, SUPT20H, E2F6,
TAF2, NAP1L3, SUV39H2, TPST1, MTMR2, PTPN11, DIS3, SEPTIN2, ATAD1, EIF2AK2, ZBTB21, ZNF287, SLC35A5, ZMYM2, TTC3, ZFR, ZDHHC17, TRERF1, RNF144A, DPY19L2, LONRF2, ITGB1, POGLUT1, PFN1P2, RP1-290F12.3,
DZIP3, LARS1, WDR5B, LZTFL1, ZFX, CCDC83, SMC6, BCLAF1, TUB, NEMP1, ERGIC2, IPO11, RB1, FZD6, DYNC2H1, RORB, NFYB, ZNF260, TP53BP1, ATP2B4, TMEM263, FBXO11, SMARCA5, PTPN12, CCNJ

Transcription factor: DZIP1 (DAZ interacting zinc finger protein 1)
